# PMC9730246-Table 7.xlsx-LPS Val up-Upstream Regulator

Organism: Homo sapiens
Source: Enrichr library Rummagene signatures
Set type: gene sets mined from supplementary tables of open-access papers
Resource: https://rummagene.com/

Labelled up (1149):
ABCA1, ABCA12, ABCB4, ABL1, ABL2, ACAT1, ACAT2, ACKR2, ACOX1, ACSL1, ADCYAP1R1, ADIPOQ, ADM, ADM2, ADRA1A, ADRA1B, ADRA1D, AEBP1, AFP, AGRP, AGT, AGTR1, AHR, AIP, AKT1,
ALS2, ANGPT2, ANKS1A, ANPEP, ANXA1, AP2M1, AP2S1, AP3B1, APAF1, APC, APCS, APH1A, APOA1, APOA2, APOB, APOE, APOH, APP, ARHGAP31, ARHGDIG, ARHGEF11, ARHGEF17, ARNT, ARNT2, ASXL1,
ASXL2, ATF2, ATF4, ATF6, ATF7, ATG5, ATG7, ATIC, ATM, ATP1B1, ATP2B2, ATP5F1A, ATP5IF1, ATP6V1B1, ATP8A2, AVP, BACH1, BAX, BCAP31, BCL10, BCL2, BCL2A1, BCL2L1, BCL2L11, BCL3,
BCL6, BCL6B, BCOR, BDNF, BHLHA15, BHLHE40, BID, BIRC3, BIRC8, BMP10, BMP2, BMP6, BMP7, BMPER, BMPR2, BRAF, BRCC3, BRD2, BRD4, BRD7, BTK, BTRC, C1QA, C3AR1, C5,
C5AR1, C7, C9, CAB39L, CACNA1C, CALCA, CAMK4, CAMKK1, CAMP, CAPN3, CARM1, CASP1, CASP8, CASQ1, CASR, CAT, CBFB, CBL, CBX7, CCK, CCL11, CCL13, CCL2, CCL5, CCL7,
CCL8, CCN1, CCR1, CCR2, CCRL2, CD14, CD180, CD2, CD226, CD247, CD274, CD28, CD300LF, CD38, CD3E, CD40, CD40LG, CD44, CD46, CD5, CD59, CD69, CD70, CD80, CD81,
CD86, CDC42, CDCP1, CDK5, CDK5RAP3, CDK7, CDK9, CDKL2, CDKN1A, CDKN2A, CEACAM1, CEACAM5, CEACAM6, CEACAM7, CEBPA, CEBPB, CENPU, CERS3, CERS4, CFTR, CGA, CHI3L1, CHRNA1, CHUK, CISH,
CITED2, CLCA2, CLDN6, CLEC10A, CLEC11A, CLOCK, CLPP, CMTM4, CMTM6, CMTM7, CNBP, CNGA3, CNGB3, CNTF, COL10A1, COL18A1, COL2A1, COL4A3, COL5A1, COMMD1, CPT1B, CRBN, CREB1, CREB3, CREB3L4,
CREBBP, CREBZF, CREM, CRLF1, CSDE1, CSF1, CSF1R, CSF2, CSF2RA, CSF2RB, CSF3, CSF3R, CSGALNACT1, CSH1, CSH2, CSHL1, CSK, CST5, CTLA4, CTNNB1, CTNS, CTSE, CTSG, CTSZ, CX3CL1,
CXCL1, CXCL12, CXCL2, CXCL3, CXCR3, CXCR4, CYB561A3, CYB5R4, CYBA, CYLD, CYP19A1, CYP1A1, CYP27A1, CYP8B1, CYRIB, DAB2, DAB2IP, DACH1, DCN, DDB2, DDX17, DDX25, DDX5, DEF6, DEPDC1,
DEPTOR, DHODH, DICER1, DIS3L2, DLAT, DMD, DNAH8, DNASE2, DOCK1, DOCK8, DRD1, DSCAM, DUSP1, DUSP5, DYSF, E2F1, EBF1, EBI3, ECSIT, EDN1, EDNRA, EEF1A1, EEF1A1P5, EFNA1, EGF,
EGFR, EGR1, EGR2, EGR3, EHD1, EHMT1, EIF2AK2, EIF2AK3, EIF2AK4, EIF4E, ELANE, ELAVL1, ELF1, ELF4, ELL2, ELOVL3, EP300, EPAS1, EPGN, EPHX2, EPO, EPOR, ERBB2, ERG, ERN1,
ERN2, ESR1, ESR2, ESRP1, ESRRA, ETS1, ETS2, ETV5, EXOSC10, EZH2, F2, F2R, F2RL3, FABP4, FADD, FAM13A, FAM3B, FANCC, FAS, FASLG, FASN, FAT1, FBXO32, FBXW8, FCGR2A,
FCGR2B, FCGR2C, FDFT1, FEV, FGF1, FGF10, FGF14, FGF2, FGF21, FGF7, FGFR1, FGFR2, FGFR3, FGFR4, FHIT, FLT1, FLT3LG, FN1, FNDC3B, FOS, FOXC1, FOXC2, FOXD2, FOXM1, FOXO1,
FOXO3, FOXO4, FOXP3, FTH1, FUT8, FYB1, FZD8, G6PD, GABRA2, GAS2L3, GAST, GATA1, GATA6, GCG, GCK, GCLC, GDF2, GDNF, GFAP, GFI1, GH1, GH2, GJA1, GLI1, GLI3,
GLP1R, GMNN, GNA12, GNA14, GNA15, GNAQ, GNMT, GNRH1, GPAM, GPAT4, GPHA2, GPHB5, GPI, GPX1, GPX4, GPX5, GRAP2, GRB10, GRB14, GRIN3A, GRM5, GRN, GTF2I, HBB, HBD,
HDAC11, HDAC6, HEPH, HEXIM1, HFE, HGF, HIC1, HIF1A, HIPK2, HLX, HMGA2, HMGB1, HMGN1, HMGXB4, HMMR, HMOX1, HNF1A, HNF4A, HNRNPH1, HNRNPR, HOOK3, HOXA10, HOXA5, HOXA9, HP,
HPR, HRAS, HSD11B1, HSF4, HSP90B1, HSP90B2P, HSPG2, HTT, HVCN1, ICAM1, ICAM5, ID3, IDH1, IDO1, IDO2, IFNA1, IFNA10, IFNA13, IFNA14, IFNA16, IFNA17, IFNA2, IFNA21, IFNA4, IFNA5,
IFNA6, IFNA7, IFNA8, IFNAR1, IFNAR2, IFNB1, IFNE, IFNG, IFNK, IFNL1, IFNL2, IFNL3, IGF1, IGF1R, IGF2, IGF2R, IGFBP5, IKBKB, IKBKG, IKZF1, IKZF3, IL10, IL10RA, IL10RB, IL11,
IL12A, IL12B, IL12RB1, IL13, IL15, IL15RA, IL17A, IL18, IL19, IL1A, IL1B, IL1RN, IL2, IL20RA, IL21, IL24, IL27, IL27RA, IL2RA, IL2RB, IL3, IL33, IL4, IL4R, IL5,
IL6, IL7, IL7R, ILF3, INPP5D, INS, INSIG1, INSR, IPMK, IRAK1, IRAK3, IRAK4, IREB2, IRF1, IRF2, IRF3, IRF4, IRF5, IRF6, IRF7, IRF8, IRF9, ISG15, ITGAL, ITGAM,
ITGB2, ITGB3, ITK, IVNS1ABP, JAG1, JAK1, JAK2, JUN, JUNB, KAT2A, KCNA3, KCNE3, KCNIP2, KCNIP3, KCNK13, KCNK2, KDM1A, KDM5A, KDM5B, KIDINS220, KIFAP3, KIT, KITLG, KL, KLB,
KLF15, KLF2, KLF3, KLF4, KLF6, KLHL13, KLHL9, KLK1, KLKB1, KMT2D, KRAS, KRIT1, L2HGDH, LAMC1, LAMP2, LAT, LCK, LDB1, LDHB, LDLR, LEF1, LEP, LGALS1, LGALS3, LIF,
LILRA1, LILRA2, LILRA3, LILRA4, LILRA6, LILRB1, LILRB2, LILRB5, LIPA, LIPE, LIPG, LMF1, LMNB1, LMO2, LOXL2, LPL, LRP1B, LRP2, LRP6, LSP1, LTA, LTBP4, LY75, LY75-CD302, LY86,
LY96, M6PR, MAFB, MANF, MAP1LC3B, MAP1LC3B2, MAP2K1, MAP3K14, MAP3K3, MAP4K4, MAPK1, MAPK10, MAPK14, MAPK3, MAPKAPK2, MAPKAPK5, MAPT, MAVS, MC4R, MCAT, MDK, MDM4, MED1, MED13, MED21,
MED30, MED7, MEIS1, MET, METTL3, MFAP5, MFSD2A, MICU1, MIGA2, MITF, MKNK1, MLLT11, MLX, MMP1, MMP11, MMP2, MMP3, MMP9, MNDA, MOG, MPC1, MPZ, MRPL12, MRTFA, MRTFB,
MS4A1, MTA3, MTOR, MTTP, MUC1, MXD3, MXD4, MXI1, MYADM, MYCN, MYD88, MYL2, MYOC, MYOD1, NAB2, NAMPT, NANOG, NANOGP1, NANOGP8, NCF1, NCF1B, NCF1C, NCK1, NCOA6, NCOR1,
NCSTN, NEDD9, NEIL2, NFASC, NFATC2, NFATC3, NFE2L1, NFE2L2, NFIA, NFIX, NFKB1, NFKBIA, NFKBIB, NFU1, NGF, NKX2-3, NLRX1, NME1, NME3, NMU, NOD2, NODAL, NONO, NOS2, NOSTRIN,
NOTCH1, NOTCH3, NOX4, NOXO1, NPC1, NPC2, NPVF, NPY, NR0B2, NR1D1, NR1H3, NR1H4, NR1I2, NR1I3, NR2E3, NR2F1, NR3C1, NR3C2, NR4A1, NR6A1, NRAS, NRG1, NRP1, NRXN1, NTF4,
NTHL1, NTRK1, NUMBL, NUP107, NUPR1, NUS1, OGA, OLR1, OPA1, ORMDL3, OSBPL8, OSCAR, OSM, OSMR, OSTM1, OVGP1, P2RY1, P4HB, PAF1, PAK2, PARP1, PAX3, PAX5, PAX7, PCSK9,
PCYT1A, PCYT2, PDE3A, PDE4B, PDE5A, PDE6B, PDGFRA, PDK1, PDPN, PDX1, PELP1, PEMT, PF4, PF4V1, PGRMC2, PIEZO1, PIGR, PIK3CA, PIK3CG, PIK3R1, PIM1, PIM2, PITHD1, PITX2, PKIA,
PLA2G4A, PLA2R1, PLAGL1, PLAGL2, PLAU, PLCG1, PLCG2, PLG, PLN, PLP2, PML, PMM2, PNPLA1, PNPLA2, PNPLA8, PNPT1, POLR2A, POMC, PON1, POR, POU2AF1, POU2F1, POU2F2, POU5F1, POU5F1B,
PPARA, PPARD, PPARG, PPARGC1A, PPIP5K1, PPP1CA, PPP1R1B, PPP2R5C, PPP2R5E, PPP3CA, PPY, PRCP, PRDM1, PRDM16, PREX1, PRKAA1, PRKAA2, PRKAG3, PRKCA, PRKCB, PRKCE, PRKCG, PRKCI, PRKCQ, PRKN,
PRL, PRMT1, PRNP, PROC, PSEN1, PSEN2, PSENEN, PSG1, PSG3, PSG4, PSG6, PSG7, PSG8, PSG9, PSMB9, PTBP3, PTEN, PTGER1, PTGER4, PTGES, PTGIS, PTGS2, PTH, PTK2B, PTP4A1,
PTPN1, PTPN22, PTPN6, PTPRH, PYHIN1, QKI, RAB27A, RAC1, RAC2, RAG1, RAMP3, RASSF1, RB1, RBCK1, RBM5, RBP4, RBPJ, RC3H1, RCE1, REL, RELA, REN, RET, RETNLB, REXO4,
RGS2, RHEB, RHO, RHOA, RICTOR, RIF1, RIGI, RIPK2, RLIM, RLN1, RLN2, RNASE2, RNASE3, RNASEH2A, RNASEH2B, ROCK2, RPL9, RPS6KA1, RPS6KA4, RPS6KA5, RPTOR, RTKN, RTN4, RUNX1, RUNX2,
RXRA, RXRB, RXRG, RYK, RYR1, S100A10, S1PR3, SAMSN1, SATB1, SCN7A, SCNN1A, SCP2, SDHB, SEC16B, SECISBP2, SEL1L, SELENOS, SEMA7A, SENP3, SEPHS1, SERPINA1, SERPINE1, SF1, SFRP1, SFTPA1,
SFTPA2, SFTPC, SGPL1, SGPP2, SH3KBP1, SHARPIN, SHC1, SIRPA, SIRT1, SIRT6, SLC10A1, SLC10A2, SLC11A1, SLC12A5, SLC13A1, SLC15A4, SLC16A3, SLC1A2, SLC22A5, SLC27A2, SLC51A, SLC52A1, SLC52A2, SLC9A1, SLPI,
SMAD1, SMAD3, SMAD5, SMARCA4, SMARCA5, SMYD1, SNCA, SNTB1, SOAT1, SOCS1, SOCS3, SOD1, SOD2, SOX1, SOX2, SOX3, SOX4, SOX8, SP1, SP100, SP110, SP3, SPACA6, SPHK1, SPI1,
SPTLC2, SPZ1, SRC, SREBF1, SREBF2, SRP54, SSRP1, STAR, STARD3, STARD5, STAT1, STAT2, STAT3, STAT4, STAT5A, STAT6, STEAP3, STING1, STK11, STX12, STXBP3, SUMO2, SUMO3, SWAP70, SYK,
TAC4, TAF1B, TASL, TAX1BP3, TBK1, TCF3, TCF4, TCF7L2, TCL1A, TCOF1, TEF, TENM1, TERF2, TFAM, TFAP2A, TFEB, TFRC, TG, TGFB1, TGFB1I1, TGFB2, TGFBR1, TGFBR2, TGM2, THBS1,
THBS4, THPO, THRA, THRB, TICAM1, TIRAP, TLE1, TLE3, TLN1, TLR2, TLR3, TLR4, TLR5, TLR7, TLR9, TMBIM6, TMEM123, TMEM184A, TNF, TNFAIP3, TNFAIP6, TNFRSF13B, TNFRSF13C, TNFRSF17, TNFRSF1A,
TNFRSF1B, TNFRSF21, TNFRSF4, TNFRSF9, TNFSF10, TNFSF11, TNFSF13B, TNFSF14, TNK1, TOP1, TOX, TP53, TP73, TRADD, TRAF2, TRAF3, TRAF5, TRAF6, TRAF7, TRAP1, TREM1, TREM2, TREX1, TRIB3, TRIM24,
TRIM29, TRPS1, TSC1, TSC2, TSC22D3, TSLP, TSPO, TSSK3, TUBB3, TWIST1, TWIST2, TXN, TYROBP, UBA1, UBA5, UBA7, UBE2L6, UBQLN1, UBQLN2, UCHL1, UCN, UCP1, UFC1, UFL1, ULBP1,
ULBP2, ULBP3, UPF1, UQCC3, USE1, USP22, UTS2R, UXT, VAV1, VAV2, VCAN, VCL, VCP, VDR, VEGFA, VIP, VIPR1, VLDLR, VPS18, VPS4B, VTN, WFDC1, WNT3A, WNT5A, WT1,
WWC1, WWTR1, XBP1, XCL1, XCL2, XDH, XIAP, XPA, YWHAZ, ZAP70, ZBTB1, ZBTB10, ZBTB16, ZBTB48, ZBTB7A, ZBTB7B, ZEB1, ZFP36, ZFPM1, ZMPSTE24, ZNF106, ZNF148, ZNF467, ZYX

Study: PMC9730246
